# cellular response to mineralocorticoid stimulus

Organism: Homo sapiens
Source: miEAA, miRPathDB GO Biological process mature

microRNAs (2):
- hsa-miR-664a-3p
- hsa-miR-155-5p
